Organism: Homo sapiens
Source: Harmonizome dataset GO Biological Process Annotations
Set type: biological process
Association: gene-biological process associations from curated gene annotations
Measurement: association by literature curation

Genes (27):
- IFI27 (interferon alpha inducible protein 27)
- XPO4 (exportin 4)
- ANP32B (acidic nuclear phosphoprotein 32 family member B)
- SOX4 (SRY-box transcription factor 4)
- EMD (emerin)
- SP100 (SP100 nuclear body protein)
- PTPN11 (protein tyrosine phosphatase non-receptor type 11)
- CDK5 (cyclin dependent kinase 5)
- PARK7 (Parkinsonism associated deglycase)
- SFN (stratifin)
- IL1B (interleukin 1 beta)
- PTPN14 (protein tyrosine phosphatase non-receptor type 14)
- XPO1 (exportin 1)
- MDM2 (MDM2 proto-oncogene)
- TCF7L2 (transcription factor 7 like 2)
- CAMK4 (calcium/calmodulin dependent protein kinase IV)
- PRKACA (protein kinase cAMP-activated catalytic subunit alpha)
- RANGAP1 (Ran GTPase activating protein 1)
- GAS6 (growth arrest specific 6)
- GSK3B (glycogen synthase kinase 3 beta)
- BARD1 (BRCA1 associated RING domain 1)
- CAMK1 (calcium/calmodulin dependent protein kinase I)
- DNAJC27 (DnaJ heat shock protein family (Hsp40) member C27)
- TXN (thioredoxin)
- UHMK1 (U2AF homology motif kinase 1)
- RAPGEF3 (Rap guanine nucleotide exchange factor 3)
- TPR (translocated promoter region, nuclear basket protein)

Gene set: regulation of protein export from nucleus
Any process that modulates the frequency, rate or extent of the directed movement of proteins from the nucleus to the cytoplasm. (Gene Ontology, GO_0046825)
Link: http://amigo.geneontology.org/amigo/term/GO:0046825
